positive regulation of microtubule nucleation
Homo sapiens, Harmonizome dataset GO Biological Process Annotations 2025

Link: http://amigo.geneontology.org/amigo/term/GO:0090063
Set type: biological process
Association: gene-biological process associations from curated gene annotations
Measurement: association by literature curation

Genes (8):
CKAP5, DCTN1, GIT1, HSPA1A, HSPA1B, MECP2, PDE4DIP, PKN1
